# positive regulation of ureteric bud formation (GO:0072107)

Organism: Mus musculus
Source: miEAA, GO Annotations indirect mature

microRNAs (30):
mmu-miR-1187, mmu-miR-1894-5p, mmu-miR-1928, mmu-miR-221-3p, mmu-miR-222-3p, mmu-miR-297a-5p, mmu-miR-297b-5p, mmu-miR-297c-5p, mmu-miR-3082-5p, mmu-miR-30a-5p, mmu-miR-30b-5p, mmu-miR-30c-5p, mmu-miR-30d-5p, mmu-miR-30e-5p, mmu-miR-329-3p, mmu-miR-362-3p, mmu-miR-384-5p, mmu-miR-466a-5p, mmu-miR-466d-5p, mmu-miR-466e-5p, mmu-miR-466i-3p, mmu-miR-466i-5p, mmu-miR-466k, mmu-miR-466l-5p, mmu-miR-466p-5p,
mmu-miR-540-3p, mmu-miR-543-3p, mmu-miR-665-3p, mmu-miR-694, mmu-miR-759
